# mRNA stabilization (GO:0048255)

Organism: Drosophila melanogaster
Source: FlyEnrichr library GO Biological Process GeneRIF
Set type: genes linked to the term through PubMed papers that mention both

Genes (19):
- Duox (Dual oxidase)
- Col4a1 (Collagen type IV alpha 1)
- smg (smaug)
- wisp (wispy)
- lncRNA:yar (yellow-achaete intergenic RNA)
- y (yellow)
- Dcp-1 (Death caspase-1)
- Nct (Nicastrin)
- nanos (nanos)
- aph-1 (anterior pharynx defective 1)
- ProtB (Protamine B)
- Hsp83 (Heat shock protein 83)
- Tob (Transducer of ERBB2)
- Mst77F (Male-specific transcript 77F)
- ac (achaete)
- orb2 (orb2)
- aub (aubergine)
- LanB1 (LanB1)
- pum (pumilio)
